# Tetralogy of Fallot ORPHA:3303

Organism: Homo sapiens
Source: Enrichr library Orphanet Augmented 2021
Set type: genes associated with a disease
Resource: http://www.orphadata.org/

Genes (112):
- TSPAN9 (tetraspanin 9)
- SLIT2 (slit guidance ligand 2)
- ADGRL2 (adhesion G protein-coupled receptor L2)
- LRP5 (LDL receptor related protein 5)
- NHERF2 (NHERF family PDZ scaffold protein 2)
- EPHA2 (EPH receptor A2)
- GLIS2 (GLIS family zinc finger 2)
- MMP15 (matrix metallopeptidase 15)
- YAP1 (Yes1 associated transcriptional regulator)
- MPDZ (multiple PDZ domain crumbs cell polarity complex component)
- KIRREL1 (kirre like nephrin family adhesion molecule 1)
- ARHGEF17 (Rho guanine nucleotide exchange factor 17)
- ZFPM2 (zinc finger protein, FOG family member 2)
- SMARCA1 (SNF2 related chromatin remodeling ATPase 1)
- FSTL1 (follistatin like 1)
- GATA6 (GATA binding protein 6)
- RAI14 (retinoic acid induced 14)
- TEAD1 (TEA domain transcription factor 1)
- SIX5 (SIX homeobox 5)
- JAG1 (jagged canonical Notch ligand 1)
- LRIG3 (leucine rich repeats and immunoglobulin like domains 3)
- COL4A1 (collagen type IV alpha 1 chain)
- ADCY6 (adenylate cyclase 6)
- COL4A2 (collagen type IV alpha 2 chain)
- TANC1 (tetratricopeptide repeat, ankyrin repeat and coiled-coil containing 1)
- GLI2 (GLI family zinc finger 2)
- LAMB2 (laminin subunit beta 2)
- CDR2L (cerebellar degeneration related protein 2 like)
- NES (nestin)
- HSPB8 (heat shock protein family B (small) member 8)
- NKX2-6 (NK2 homeobox 6)
- MID1 (midline 1)
- FERMT2 (FERM domain containing kindlin 2)
- GATA5 (GATA binding protein 5)
- AFAP1L1 (actin filament associated protein 1 like 1)
- LIFR (LIF receptor subunit alpha)
- MAGI1 (membrane associated guanylate kinase, WW and PDZ domain containing 1)
- TBX2 (T-box transcription factor 2)
- COL4A5 (collagen type IV alpha 5 chain)
- GJA5 (gap junction protein alpha 5)
- ADAMTS15 (ADAM metallopeptidase with thrombospondin type 1 motif 15)
- LAMC1 (laminin subunit gamma 1)
- GATA4 (GATA binding protein 4)
- LAMA5 (laminin subunit alpha 5)
- JCAD (junctional cadherin 5 associated)
- PCGF2 (polycomb group ring finger 2)
- CCN2 (cellular communication network factor 2)
- CAVIN1 (caveolae associated protein 1)
- PTH1R (parathyroid hormone 1 receptor)
- BCAR1 (BCAR1 scaffold protein, Cas family member)
- PLS3 (plastin 3)
- TEAD4 (TEA domain transcription factor 4)
- RBFOX2 (RNA binding fox-1 homolog 2)
- GPX8 (glutathione peroxidase 8 (putative))
- CHST3 (carbohydrate sulfotransferase 3)
- FKBP10 (FKBP prolyl isomerase 10)
- DAB2IP (DAB2 interacting protein)
- CAP2 (cyclase associated actin cytoskeleton regulatory protein 2)
- SYDE1 (synapse defective Rho GTPase activating protein 1)
- SERPINH1 (serpin family H member 1)
- TJP1 (tight junction protein 1)
- COL6A1 (collagen type VI alpha 1 chain)
- TBX3 (T-box transcription factor 3)
- RAMP2 (receptor activity modifying protein 2)
- CD276 (CD276 molecule)
- GNG12 (G protein subunit gamma 12)
- AMOTL2 (angiomotin like 2)
- NR2F2 (nuclear receptor subfamily 2 group F member 2)
- PACSIN3 (protein kinase C and casein kinase substrate in neurons 3)
- GNA11 (G protein subunit alpha 11)
- CCN1 (cellular communication network factor 1)
- ENAH (ENAH actin regulator)
- FLNC (filamin C)
- LAMB1 (laminin subunit beta 1)
- CITED2 (Cbp/p300 interacting transactivator with ED-rich tail 2)
- ANTXR1 (ANTXR cell adhesion molecule 1)
- TEAD3 (TEA domain transcription factor 3)
- PTPRU (protein tyrosine phosphatase receptor type U)
- ADAMTS7 (ADAM metallopeptidase with thrombospondin type 1 motif 7)
- COL5A1 (collagen type V alpha 1 chain)
- PKDCC (protein kinase domain containing, cytoplasmic)
- HSPG2 (heparan sulfate proteoglycan 2)
- DAG1 (dystroglycan 1)
- KIF7 (kinesin family member 7)
- FLT4 (fms related receptor tyrosine kinase 4)
- FZD4 (frizzled class receptor 4)
- COL5A2 (collagen type V alpha 2 chain)
- SRPX (sushi repeat containing protein X-linked)
- SH3D19 (SH3 domain containing 19)
- RHBDF1 (rhomboid 5 homolog 1)
- GDF1 (growth differentiation factor 1)
- PTPN21 (protein tyrosine phosphatase non-receptor type 21)
- CARD10 (caspase recruitment domain family member 10)
- TPM1 (tropomyosin 1)
- PARVA (parvin alpha)
- TEAD2 (TEA domain transcription factor 2)
- FIGN (fidgetin, microtubule severing factor)
- PPIC (peptidylprolyl isomerase C)
- SEMA3F (semaphorin 3F)
- NXN (nucleoredoxin)
- OBSL1 (obscurin like cytoskeletal adaptor 1)
- BCAM (basal cell adhesion molecule (Lutheran blood group))
- SMAD6 (SMAD family member 6)
- PTPRF (protein tyrosine phosphatase receptor type F)
- NUAK1 (NUAK family kinase 1)
- TBX1 (T-box transcription factor 1)
- TRABD2B (TraB domain containing 2B)
- FZD8 (frizzled class receptor 8)
- CASKIN2 (CASK interacting protein 2)
- SHANK3 (SH3 and multiple ankyrin repeat domains 3)
- SCARA3 (scavenger receptor class A member 3)
- NKX2-5 (NK2 homeobox 5)
